microRNA set: acylglycerol acyl-chain remodeling (GO:0036155)
Species: Homo sapiens
Database: miEAA, GO Annotations indirect mature

microRNAs (115):
- hsa-miR-9500
- hsa-miR-4687-5p
- hsa-miR-186-3p
- hsa-miR-520h
- hsa-miR-5582-5p
- hsa-miR-7113-3p
- hsa-miR-4701-5p
- hsa-miR-6134
- hsa-miR-6823-5p
- hsa-miR-3714
- hsa-miR-150-5p
- hsa-miR-7854-3p
- hsa-miR-6832-5p
- hsa-miR-6813-3p
- hsa-miR-1976
- hsa-miR-664a-5p
- hsa-miR-6883-5p
- hsa-miR-4294
- hsa-miR-335-5p
- hsa-miR-339-5p
- hsa-miR-4722-3p
- hsa-miR-2113
- hsa-miR-891a-3p
- hsa-miR-4438
- hsa-miR-1236-3p
- hsa-miR-30a-3p
- hsa-miR-197-3p
- hsa-miR-34a-5p
- hsa-miR-6785-5p
- hsa-miR-4731-5p
- hsa-miR-382-5p
- hsa-miR-5189-3p
- hsa-miR-520g-3p
- hsa-miR-411-5p
- hsa-miR-4794
- hsa-miR-584-3p
- hsa-miR-939-3p
- hsa-miR-3688-5p
- hsa-miR-7112-5p
- hsa-miR-6880-5p
- hsa-miR-6783-3p
- hsa-miR-4474-3p
- hsa-miR-6778-3p
- hsa-miR-23b-5p
- hsa-miR-4727-5p
- hsa-miR-6797-5p
- hsa-miR-6744-3p
- hsa-miR-552-3p
- hsa-miR-744-5p
- hsa-miR-645
- hsa-miR-7151-3p
- hsa-miR-4524b-3p
- hsa-miR-6807-5p
- hsa-miR-4728-5p
- hsa-miR-8055
- hsa-miR-212-5p
- hsa-miR-8062
- hsa-miR-548au-3p
- hsa-miR-6747-3p
- hsa-miR-6742-3p
- hsa-miR-4524a-3p
- hsa-miR-670-5p
- hsa-miR-6513-3p
- hsa-miR-6852-5p
- hsa-miR-6727-3p
- hsa-miR-130b-5p
- hsa-miR-124-3p
- hsa-miR-1343-3p
- hsa-miR-4465
- hsa-miR-4309
- hsa-miR-4775
- hsa-miR-6878-3p
- hsa-miR-26a-5p
- hsa-miR-6814-5p
- hsa-miR-30d-3p
- hsa-miR-506-3p
- hsa-miR-4735-5p
- hsa-miR-4763-5p
- hsa-miR-148b-3p
- hsa-miR-129-5p
- hsa-miR-1228-3p
- hsa-miR-1289
- hsa-miR-4308
- hsa-miR-1304-5p
- hsa-miR-6791-5p
- hsa-miR-3910
- hsa-miR-764
- hsa-miR-6817-5p
- hsa-miR-1297
- hsa-miR-449b-5p
- hsa-miR-651-3p
- hsa-miR-6765-3p
- hsa-miR-34c-5p
- hsa-miR-4757-5p
- hsa-miR-4699-5p
- hsa-miR-2277-5p
- hsa-miR-23a-5p
- hsa-miR-449a
- hsa-miR-7108-5p
- hsa-miR-4279
- hsa-miR-1249-5p
- hsa-miR-26b-5p
- hsa-miR-4479
- hsa-miR-578
- hsa-miR-4292
- hsa-miR-6504-3p
- hsa-miR-149-3p
- hsa-miR-656-5p
- hsa-miR-30e-3p
- hsa-miR-3198
- hsa-miR-5589-5p
- hsa-miR-5010-3p
- hsa-miR-590-3p
- hsa-miR-6825-5p
- hsa-miR-4769-3p
